# ether lipid biosynthetic process

Organism: Caenorhabditis elegans
Source: Gene Ontology annotations
Aspect: biological process
Evidence codes: IBA biological aspect of ancestor; IEA electronic annotation; ISS sequence or structural similarity

The chemical reactions and pathways resulting in the formation of ether lipids, lipids that contain (normally) one lipid alcohol in ether linkage to one of the carbon atoms (normally C-1) of glycerol.

Genes annotated directly (3):
- acl-7 (Phospholipid/glycerol acyltransferase domain-containing protein): involved in, IBA
- ads-1 (Alkyldihydroxyacetonephosphate synthase): involved in, ISS; IEA
- tmem-189 (Lipid desaturase domain-containing protein): involved in, ISS PMID:31604315

Identifier: GO:0008611
Synonyms: ether lipid anabolism; ether lipid biosynthesis; ether lipid formation; ether lipid synthesis
Parent terms: is a lipid biosynthetic process; is a ether lipid metabolic process; is a glycerol ether biosynthetic process
